Organism: Mus musculus
Source: miEAA, TransmiR Transcription factors precursor

microRNAs (2):
mmu-mir-101c mmu-mir-6236

microRNA set: Cdk7
